# nitrogen utilization

Organism: Mus musculus
Source: Gene Ontology annotations
Aspect: biological process
Evidence codes: IBA biological aspect of ancestor

A series of processes that forms an integrated mechanism by which a cell or an organism detects the depletion of primary nitrogen source, usually ammonia, and then activates genes to scavenge the last traces of the primary nitrogen source and to transport and metabolize alternative nitrogen sources. The utilization process begins when the cell or organism detects nitrogen levels, includes the activation of genes whose products detect, transport or metabolize nitrogen-containing substances, and ends when nitrogen is incorporated into the cell or organism's metabolism.

Shown not to apply (1):
- Lgsn (lengsin, lens protein with glutamine synthetase domain): involved in, IBA

Further genes annotated to more specific terms (2):
- Glul (glutamate-ammonia ligase)
- Asl (argininosuccinate lyase)

Identifier: GO:0019740
Parent terms: is a response to nutrient levels; is a intracellular nitrogen homeostasis
Child terms with annotated genes: ammonia assimilation cycle (2)
